Relations of Homo sapiens MACROH2A2 in MSigDB transcription factor motif sets, through Pathway Commons

MACROH2A2 has its expression controlled by EGR2; LEF1; OR5I1; POU1F1; ZBTB14.